Organism: Rattus norvegicus
Source: Alliance of Genome Resources disease annotations
Evidence codes: IEA electronic annotation

Associated genes (1):
- Fktn (fukutin): implicated via orthology, IEA based on FKTN (Hsa)

Disease: autosomal recessive limb-girdle muscular dystrophy type 2M
An autosomal recessive limb-girdle muscular dystrophy that has material basis in homozygous or compound heterozygous mutation in the gene encoding fukutin (FKTN) on chromosome 9q31.
Identifier: DOID:0110296
Synonyms: autosomal recessive limb-girdle muscular dystrophy 13; LGMD2M; LGMDR13; limb-girdle muscular dystrophy-dystroglycanopathy, type C4; limb-girdle muscular dystrophy type 2M; MDDGC4
Parent terms: is a autosomal recessive limb-girdle muscular dystrophy
